# retinitis pigmentosa

Organism: Homo sapiens
Source: DISEASES (Jensen lab), knowledge channel; confidence from 1 to 5

A retinal degeneration characterized by the gradual deterioration of the photoreceptors or the retinal pigment epithelium of the retina leading to progressive sight loss.

Genes annotated directly: confidence 4, UniProtKB-KW (58):
IFT172, PHYH, ABHD12, DHDDS, ZNF408, WHRN, MAK, HARS1, NEK2, TMEM216, TMEM67, HK1, ARHGEF18, IFT140, DHX38, CRB2, USH1G, RAX2, ADGRV1, HKDC1, ESPN, MYO7A, AHR, POMGNT1, PRPS1,
SAMD11, ARHGEF18-2, ARL6, VWA8, CDH23, EXOSC2, PRPF6, ARSG, MFRP, REEP6, SCAPER, IDH3A, KIF3B, CIB2, IMPG1, SLC4A4, AGBL5, USH1C, RP1L1, TRNT1, KIAA1549, PRPF4, PDZD7, HGSNAT, PCDH15,
MT-ATP6, BBS2, FLVCR1, PNPLA6, CLCC1, SLC7A14, OFD1, PEX7

Genes annotated directly: confidence 5, MedlinePlus | confidence 4, UniProtKB-KW (46):
- IDH3B (isocitrate dehydrogenase (NAD(+)) 3 non-catalytic subunit beta)
- MERTK (MER proto-oncogene, tyrosine kinase)
- PDE6B (phosphodiesterase 6B)
- ZNF513 (zinc finger protein 513)
- RBP3 (retinol binding protein 3)
- PRCD (photoreceptor disc component)
- PRPF31 (pre-mRNA processing factor 31)
- CRX (cone-rod homeobox)
- RP9 (RP9 pre-mRNA splicing factor)
- SNRNP200 (small nuclear ribonucleoprotein U5 subunit 200)
- TTC8 (tetratricopeptide repeat domain 8)
- RHO (rhodopsin)
- SPATA7 (spermatogenesis associated 7)
- ROM1 (retinal outer segment membrane protein 1)
- CRB1 (crumbs cell polarity complex component 1)
- RPGR (retinitis pigmentosa GTPase regulator)
- RGR (retinal G protein coupled receptor)
- CNGB1 (cyclic nucleotide gated channel subunit beta 1)
- EYS (EGF-like photoreceptor maintenance factor)
- TOPORS (TOP1 binding arginine/serine rich protein, E3 ubiquitin ligase)
- PDE6A (phosphodiesterase 6A)
- BEST1 (bestrophin 1)
- PDE6G (phosphodiesterase 6G)
- TULP1 (TUB like protein 1)
- RP1 (RP1 axonemal microtubule associated)
- KLHL7 (kelch like family member 7)
- RDH12 (retinol dehydrogenase 12)
- USH2A (usherin)
- FAM161A (FAM161 centrosomal protein A)
- SEMA4A (semaphorin 4A)
- PCARE (photoreceptor cilium actin regulator)
- PRPH2 (peripherin 2)
- NR2E3 (nuclear receptor subfamily 2 group E member 3)
- RP2 (RP2 activator of ARL3 GTPase)
- CA4 (carbonic anhydrase 4)
- ABCA4 (ATP binding cassette subfamily A member 4)
- RPE65 (retinoid isomerohydrolase RPE65)
- IMPDH1 (inosine monophosphate dehydrogenase 1)
- GUCA1B (guanylate cyclase activator 1B)
- CNGA1 (cyclic nucleotide gated channel subunit alpha 1)
- PRPF3 (pre-mRNA processing factor 3)
- CLRN1 (clarin 1)
- PRPF8 (pre-mRNA processing factor 8)
- NRL (neural retina leucine zipper)
- PROM1 (prominin 1)
- IMPG2 (interphotoreceptor matrix proteoglycan 2)

Genes annotated directly: confidence 5, MedlinePlus (7):
- WDR19 (WD repeat domain 19)
- RLBP1 (retinaldehyde binding protein 1)
- SAG (S-antigen visual arrestin)
- FSCN2 (fascin actin-bundling protein 2, retinal)
- LRAT (lecithin retinol acyltransferase)
- CERKL (CERK like autophagy regulator)
- MT-TS2 (mitochondrially encoded tRNA serine 2 (AGU/C))

Further genes annotated to more specific terms (1):
- ALMS1 (ALMS1 centrosome and basal body associated protein)

Identifier: DOID:10584
Synonyms: pericentral pigmentary retinopathy; pigmentary retinopathies; pigmentary retinopathy; RP; tapetoretinal degeneration; tapetoretinal degenerations
Parent terms: is a retinal degeneration; is a fundus dystrophy; is a Hereditary Eye Diseases
Child terms with annotated genes: Usher syndrome (11); Alstrom syndrome (1); short-rib thoracic dysplasia 9 with or without polydactyly (1); NARP syndrome (1)
